sphinganine-1-phosphate biosynthetic process (GO:0006669)
Homo sapiens, miEAA, GO Annotations indirect mature

microRNAs (1):
- hsa-miR-149-5p
